# MOS (MOS proto-oncogene, serine/threonine kinase)

Organism: Homo sapiens
Source: KEA3, The Kinase Library library
Content: substrates predicted from peptide-array kinase motifs

Predicted substrates (694):
DDX21 CAVIN2 LIMCH1 RNF135 RSF1 BOD1L1 PWP2 SLC7A6OS CHD8 NOP58 CDS2 APBA1 MSH6 SH3BP2 INAVA DPY30 PARL SAMD11 DGCR8 CTTN SSRP1 TPH1 DHX36 SLC4A2 CTNND1
GBF1 SET EIF4B BAHD1 TTN HNF4A TCF25 SRSF11 RETREG2 PRKCB ATRX MIGA2 ADD1 DTX3L MAST1 IK USP20 MICALL2 SMARCA2 RNF220 CASP8AP2 WBP1L LEO1 NCAPG2 WBP11
PHF23 SUB1 HNF1B DYNC2I1 LRATD2 RBMY1F EEF1AKMT3 TSEN15 IL18 NTHL1 YLPM1 ARHGAP29 WRAP53 SMARCC2 NES HMGA1 MPHOSPH10 ZC3H18 FANCM RBMY1J SPATS2 RING1 RBMY1E FAM171A1 SRF
TMEM115 WNK1 NOM1 CDH10 TLN1 NOL10 HERC2 MAPT KIZ SDAD1 SIRT2 CDC34 SEPTIN4 CBL MADD TBX2 TPD52L2 APC DLGAP3 LSP1 GTF2IRD1 RCOR3 CEP68 CUEDC1 NAP1L4
PRKDC ANXA1 SZT2 SLC7A8 HSP90AB1 FAM169A GGT7 RANBP2 GCFC2 DOT1L CREBBP PCGF6 BRAF KIF23 CKAP4 TSC22D2 CAMSAP2 BAZ1B FBXW9 RUBCN EIF4G2 THRAP3 TOM1 TOP2B TP53
PLEKHF1 DENND5B HP1BP3 QSER1 RTL1 ZNF280C ORC1 OTUD7B EIF5B SYBU SHB LTV1 PHIP CRYBG1 MDC1 MIER2 MTRES1 PLEKHH2 TCEAL4 CNOT12 GPAM SPINDOC SKP2 SRRM3 LOC102724159
PAX3 BRIP1 HSD17B10 STX4 YJU2 SLC9A1 PAGR1 DDX3X APP REEP3 NYAP2 TP53I13 MAP6 WASHC2A CCDC106 ADNP PRRC2B EIF3CL NUP62 TJP1 KIAA0232 CASZ1 MAP1A SV2A SLC45A4
RAPH1 HTATSF1 ATF4 ENTREP3 AKAP12 ANP32A UTP18 PPM1G DHX57 SORBS1 FUNDC1 STYXL2 LMOD1 SYNE2 TCOF1 SH3PXD2A PRRC2A THOC5 ANAPC2 RREB1 EPHB1 PPP1R15B AKAP8 INPPL1 MST1R
RBM17 GLI3 SNRK INSIG1 EIF3A DKC1 MEX3B ABCC4 TOPORS RIC8A ENAH STAG1 TLE3 FXR2 DTNA CDH6 LMBRD1 FBP2 MIER3 WDR13 SCAF1 AREL1 CHGB GOLIM4 SEPTIN2
HIC1 PDE4A BPTF RLF IQSEC2 KIAA1671 MAP3K7 DCLRE1A ZGPAT ZNF217 SLF2 MAP1B SLC18A1 CXXC1 TP53BP1 DDX59 DTD1 LPP IFNAR2 IRAG2 ANKRD26 CERS2 EIF3C ASCC2 RABL6
ANK1 AIDA CLSPN EFTUD2 WDR43 BLOC1S3 BHLHE40 RAPGEF6 ITGAM STARD3NL DNMBP SUCLG2 ACIN1 SFSWAP ILF3 OSTF1 RBM5 TGS1 HNRNPUL2 DDX42 EXPH5 IFT38 RRP15 SERBP1 ARID4A
RFC1 BRD3 SMO GCOM1 ATF7IP PUM1 WASF2 RBMY1A1 BEND3 SNCA PTGES3 STRN4 ARHGEF2 CEP170B SGO1 MFAP3 LRRFIP1 RBM25 NUP98 TTC4 HSPA9 MAP3K4 GIT1 CD6 NPM3
FGD3 SMC4 SUGP1 NCBP3 LARP1 PHPT1 BCCIP BRF1 NSRP1 RBMY1C CRACDL HCLS1 MYO18A UBE2Q1 XRCC1 ZNF316 USP16 ARFGEF1 CENPT FAM219A CBX1 EEIG2 HAUS7 RBM33 LUC7L3
RASEF MYBBP1A DIS3L2 SNRNP70 SETD1B FYB1 SGO2 DDX54 GTF3C3 BRD2 GPATCH8 BRCA1 SORT1 CDC5L MYT1 SETDB1 IFFO1 PRDM4 SF3B2 ETS1 BLTP3A IFIH1 TAOK3 FOSL1 TLE5
RASSF7 CHD3 HDGFL2 USP47 CLNS1A RRP1B CAMSAP3 BCOR ZEB1 DDX10 RMDN3 ARAP1 DDX27 PAX7 CCNF UVSSA SLC9A6 ZNF609 PURB SUSD5 TLE4 QSOX2 PHF10 PRPF3 EPC2
PPP1R2B SAP30BP ARHGEF6 INO80 ZFC3H1 IWS1 FOXD3 STARD13 MARVELD3 BIRC6 PLEKHF2 YY1 CDC42BPA SDK1 MPHOSPH8 LIN37 LUZP1 FTSJ3 SKI TTF1 SLC38A10 PLEKHA6 CLEC14A PGRMC2 PJA1
PTGES3L NUDT11 MIS18BP1 EPC1 SHPRH CEP170 RTKN RAD9A ANK2 SRRT ESF1 NOB1 UFL1 MYC RRP8 NOL8 IRS4 FTO ASXL3 ZAP70 SATB2 BRWD1 DYNC1I1 TOR1AIP2 NFATC4
CDK16 GLI2 FANCD2 NUDT10 BCL6 RGL2 PDCL CDYL SMARCA4 SAMD14 DCAF6 HAUS6 CCDC97 SLC41A2 BRWD3 STRIP1 NOL9 KAT6A SKAP2 ANTXR1 TRPV2 SF3A1 FIP1L1 MALSU1 BRMS1
HEXIM1 PRR12 SECISBP2L TCERG1 BUD13 PRLR SLC39A10 RAD17 CTDP1 FGD1 DCAF5 CCAR1 DTNBP1 PRCC SMC5 UHRF2 GOLGA4 RANBP3 UBR5 SMN2 FBRSL1 ZNF777 VAMP8 SIK3 CASC3
PHF14 RBPJ EFCC1 CHD9 LRRCC1 NUCLEOLIN DCP2 EAPP USO1 EEF2K C2CD2L SMARCD3 SMN1 XRN2 DLX1 STARD10 NPHP1 SLC39A3 FBXO31 ANKRD11 RPRD2 AVEN EIF2B5 PAM UBE2O
SACK1F WDR55 ATXN2 AQR SENP6 GPR137C ERICH1 NFKB2 PGR HIP1 NKX6-1 INF2 DENND4C DEK HSP90AA1 IKBIP GPN1 MB21D2 SKA3 DENND4A POLA1 AP3B1 MTMR7 HDLBP PPP1R2
OTUD5 ZNF687 PSMB8 TELO2 EPB41L1 KIAA1143 PAF1 RYBP NBAS COMT CLK3 DIDO1 KMT2B PRDM10 PUS3 AFDN ZC3H13 MACF1 ATAD2 AFAP1 RPL27 MGA KTN1 MLXIPL ARHGEF7
PRUNE2 DMTN ARHGEF28 SRRM2 OCLN RAF1 RBL2 NEFL PCNX1 WWOX PSMA3 JDP2 PCM1 CAMSAP1 COIL ZC3H11A PHF3 LIMA1 KATNB1 MLXIP ZNF622 TCEAL2 SAMD15 SNAI2 USP39
ZRANB2 LMTK2 JAK1 EZH2 ITPKB PAWR ZNF639 GAK CD300A GCH1 TACC3 ESPL1 NIPBL HIRIP3 MAP7D3 RALGAPB STRN DHX16 CHD4 USP13 BASP1 SNAI1 FMNL1 LIG1 CTR9
TSR3 UBN1 GPATCH1 CDYL2 NR2F6 GPATCH2 NUCKS1 RBMY1D CECR2 EPHB2 SLC4A4 CDC25B SPAG9 NPM1 CDC42EP1 IGF2R F5 NHSL1 HMGN5 FOXP4 SPECC1L PROS1 DLGAP4 PDCL3 PAXBP1
RBMY1B CSTF3 TMEM63A ATG4D BRD9 XPC CDCA7L STK11IP CDCP1 VPS50 MRTO4 ABCA2 KANSL2 ANKS3 LYST KIF1C WASHC3 STK26 ZNF512B ATOSB DRD4 PDE4D POLR2M AATF PCNP
MTCL1 NKAP PRP4K SREBF1 EME1 RBM6 ARHGAP30 WASHC2C LAT2 TADA3 IGFBP2 PEBP1 ABCA1 VPS13A MDN1 ARID3A PKN3 VPS4A OSBPL10 MYBL2 RNF20 PDE4B NGRN SHCBP1 SEC63
TRIP12 BLM TRIM46 PIMREG ZNF830 FRMD3 PARD6A RB1CC1 SNX1 CAVIN4 SH2D5 JMJD1C RIPK4 GOPC FAM234B NECTIN1 RBBP7 TJP3 EHD2
